# endoribonuclease inhibitor activity

Organism: Drosophila melanogaster
Source: Gene Ontology annotations
Aspect: molecular function
Evidence codes: IBA biological aspect of ancestor; ISS sequence or structural similarity

Binds to and stops, prevents or reduces the activity of endoribonuclease.

Genes annotated directly (1):
- BI-1 (Bax Inhibitor-1): enables, IBA; ISS PMID:19328063

Identifier: GO:0060698
Parent terms: is a ribonuclease inhibitor activity
